Gene set: abnormality of the thoracic spine
Species: Homo sapiens
Database: Harmonizome dataset HPO Gene-Disease Associations
Description: An abnormality of the thoracic vertebral column. (Human Phenotype Ontology, HP_0100711)
Link: http://compbio.charite.de/hpoweb/showterm?id=HP:0100711
Set type: phenotype
Association: gene-phenotype associations by mapping disease genes to disease phenotypes
Measurement: association by data aggregation

Genes (18):
ALDH3A2, AMER1, ANKRD11, COL2A1, DYM, GNPTAB, GUSB, MAN2B1, MGAT2, MOGS, NPR2, PIK3R2, RBBP8, SMARCAL1, SRD5A3, TBX5, VPS13B, WDR81
